GO term: negative regulation of activated T cell proliferation
Species: Macaca mulatta
Database: Gene Ontology annotations
Description: Any process that stops, prevents or reduces the rate or extent of activated T cell proliferation.
Identifier: GO:0046007
Synonyms: down regulation of activated T cell proliferation; down-regulation of activated T cell proliferation; downregulation of activated T cell proliferation; negative regulation of activated T lymphocyte proliferation; negative regulation of activated T-cell proliferation; negative regulation of activated T-lymphocyte proliferation
Parent terms: is a negative regulation of T cell proliferation; is a regulation of activated T cell proliferation
Regulates: negatively regulates activated T cell proliferation
Aspect: biological process
Evidence codes: IEA electronic annotation

Genes annotated directly: involved in, IEA (9):
PRKAR1A LAPTM5 PDCD1LG2 RC3H1 CD274 PRNP CRTAM A0A1D5QGH4 ARG1
